Organism: Saccharomyces cerevisiae S288C
Source: Saccharomyces Genome Database phenotype annotations

Genes whose perturbation gives this phenotype (1):
- CHO2 (phosphatidylethanolamine N-methyltransferase): null, classical genetics, SMM, null mutant has an ~25-fold lower choline level in SMM medium PMID:36627750

Phenotype: chemical compound accumulation: decreased (choline)
Parent terms: is a chemical compound accumulation: decreased
